Curated Gene Ontology annotations of one organism
Evidence codes: ISS sequence or structural similarity

cytoplasm (cellular component, GO:0005737)
- rbgA (Ribosome biogenesis GTPase A): located in, ISS

glycerol metabolic process (biological process, GO:0006071)
- glpK (Glycerol kinase): involved in, ISS

glycerol kinase activity (molecular function, GO:0004370)
- glpK: enables, ISS

Organism: Geobacillus sp. WCH70
